# 2-oxo-4-hydroxy-4-carboxy-5-ureidoimidazoline decarboxylase activity

Organism: Macaca mulatta
Source: Gene Ontology annotations
Aspect: molecular function
Evidence codes: IBA biological aspect of ancestor; IEA electronic annotation

Catalysis of the reaction: 5-hydroxy-2-oxo-4-ureido-2,5-dihydro-1H imidazole-5-carboxylate + H+ = S-allantoin + CO2.

Genes annotated directly (1):
- URAD (ureidoimidazoline (2-oxo-4-hydroxy-4-carboxy-5-) decarboxylase): enables, IEA

Shown not to apply (1):
- URAD : enables, IBA

Identifier: GO:0051997
Synonyms: 4-(carbamoylamino)-5-hydroxy-2-oxo-2,5-dihydro-1H-imidazole-5-carboxylate decarboxylase activity; OHCU decarboxylase activity
Parent terms: is a carboxy-lyase activity
